DNA Damage Checkpoint Impairment in Cancer
Homo sapiens, Enrichr library Elsevier Pathway Collection

Set type: genes taking part in a curated pathway
Resource: http://www.transgene.ru/disease-pathways/

Genes (32):
AATF ATM ATR BAK1 BAX BBC3 BRCA1 BRCA2 CDC25A CDC25B CDC25C CDK1 CDK2 CDK4 CDK6 CDKN1A CDKN1B CDKN2A CHEK1 CHEK2 MAPKAPK2 MDM2 NBN PRKDC SMAD3
SMAD4 TGFB1 TGFB2 TGFBR1 TGFBR2 TP53 TP53AIP1
